Relations of Homo sapiens CDH20 in curated interaction databases, through Pathway Commons

CDH20 interacts with FMR1 (IntAct) [PMID 31413325]; RNF123 (BioGRID) [PMID 29676528].